# LHX8 (LIM homeobox 8)

Organism: Homo sapiens
Source: ChEA3 tissue library, skin
Content: genes co-expressed with the factor in samples of this tissue

Co-expressed genes (300):
SNAP91, PAQR9, GRAMD4P3, CYLC1, HTN3, SLC10A5P1, PACRGL, RP11-241F15.3, AC019178.3, CBLN4, SEC63P2, TBC1D32, TDRD15, CYLC2, TOPAZ1, DDX4, RP11-526A4.1, TBC1D8B, TMEM182, MTCO3P39, OR4A14P, C18orf63, SRRM1P2, ASTN2, RP11-287F9.1,
RP11-769N22.2, AC008565.1, ANKRD36BP2, GABRG1, RP4-566D2.1, MTND5P24, XKR3, MTND5P31, REXO1L1P, SLCO6A1, KCNE4, OR4A18P, YIPF7, ZSCAN30, LRTM3, RP11-478B9.2, HTN1, SPZ1, TMEM212, OR4A3P, GCG, SLC7A13, SMIM21, RP11-338N12.1, BLOC1S6,
ATP5F1AP10, LRRC53, POTEC, CTB-95D12.1, TLK1P1, MTND6P17, RP11-225N10.3, ADGRG4, MTND2P33, GTF2IP2, RP11-1217F2.22, SULT1B1, ANKRD20A10P, OR6C71P, OR2AL1P, SGO1P1, MTND5P17, WFDC11, TRIM22, TRIM53BP, MTND6P5, NEDD4, GABRR3, RP3-474G15.1, CCDC172,
RP11-430C1.2, KPNA5, LARP7P4, MTCO2P18, MIPOL1, MTND2P19, ARHGAP15, KLHL1, SKINT1L, MTND5P7, RP11-618I10.1, CTC-311G1.1, AP002962.1, CMB9-14B22.1, SOD2, MTND6P16, RP3-399J4.4, RP11-1217F2.17, F13B, OR11A1, CCDC34P1, EPB41L4A, UGT2B26P, CYP46A1, ZPBP,
XRCC2, MTCO3P4, STARD8, MTND2P5, RPS4XP5, RP11-304C16.3, ZNF840P, ISCA1P2, RP1-232L22__A.1, MTCO3P10, OR4G1P, KCNV1, RP11-68D16.2, AC016561.1, CCDC169, TRAPPC3L, PAICSP7, AC012497.2, OR6C76, RP1-60G11.1, RP13-157F18.2, F11, FSIP2, RPL12P22, SCD5,
TRIM49B, UGT2B27P, VN1R110P, FRK, MTND4P31, SPP2, NF1P1, NXNL2, MTND5P33, RP11-749H20.3, RP11-84O12.3, GRAMD4P7, CCDC122, ZDHHC15, UGT8, MTND5P35, MAGEB4, ABO, NF1P2, VN1R90P, SEMG1, SLC25A31, AC013470.6, BRDTP1, SLC35G3,
RP11-738O11.9, MTND2P25, MTND6P13, HMGB3P5, MTND6P19, TRIM49D1, RPF2P2, FCRL5, RP11-326L17.1, OR52E7P, RP11-1217F2.21, RP11-10F11.3, GTF3AP6, MTND6P11, CFAP69, MBL2, DEFB105A, SLC17A6, ATP9B, RP11-963H1.1, OR5BN1P, CSMD3, FMO11P, OTC, ADAD1,
SRRM1P3, RP11-1267H10.4, ADAM2, OR4G3P, BCO2, SLFN12L, RP6-22P16.1, MTND6P9, IZUMO3, RP11-273P3.1, HTR1F, FARSBP1, INTU, AC009091.1, LDHAL6CP, IQCF3, FMR1NB, RP11-560L11.1, RP5-837O21.2, LINC03043, AGGF1P10, BCAS2P3, AL672296.1, RP11-715F3.1, RP11-231I13.2,
MTND2P18, VN1R92P, OR5H8, CFAP54, LRRC72, MTND6P12, CIR1P1, POTEM, MGAT4D, RP11-3D23.1, ODF2L, ASB4, CCDC144A, RP11-108N13.1, OOSP1, RP11-342F21.1, TPH2, BX682235.1, PNPT1P2, RP11-61D1.3, R3HDM2P1, OTOR, LTV1P1, RPL6P8, AL022344.2,
BMI1P1, MTCO3P45, TERF1P2, RPAP2, AC113618.2, NOP56P2, PPP1R2B, MTND5P9, BTG3P1, CTD-2335L22.6, RP11-467P22.5, AGGF1P9, ELL2P2, SLC16A2, MEI4, HORMAD2, RP11-674I16.2, RP11-22C8.1, DCAF4L2, GTF2IP3, SPAM1, RP11-325P15.2, TEX47, RP11-279E1.1, RP11-395A23.1,
MTND4P18, RP11-483E23.9, MTND2P4, AC007204.3, CIR1P2, XXYAC-YM21GA2.1, CNTN6, MTCYBP9, TERF1P3, MTND5P16, MTCO2P7, RP11-1030E3.2, RP11-23F23.3, CIR1P3, GARIN3P1, MTND6P8, MAB21L3, RP11-452D12.1, RP1-107N3.1, MTND6P10, MTND5P27, OR12D3, ASB17, RP3-521E19.3, CLEC4E,
CFTRP3, USP33, MYLK3, RP11-950K24.2, PHOX2B, RP11-453D21.1, RP11-213G2.5, SLC5A4P1, HNRNPH3P1, AGGF1P5, PUS7L, ADAM32, OR4P1P, RP11-497J7.4, OR5H2, MTND5P6, RP11-399D15.1, MTND4P28, MTND6P25, RP11-359P18.7, LARP1BP2, MGAT4C, RP11-500M10.1, HNRNPRP2, RP11-301G19.2
